# GO0016514 swi snf complex

Organism: Mus musculus
Source: miEAA, miRWalk GO mature

microRNAs (12):
- mmu-miR-9-5p
- mmu-miR-340-5p
- mmu-miR-223-3p
- mmu-miR-7b-5p
- mmu-miR-122-5p
- mmu-miR-19b-3p
- mmu-miR-758-3p
- mmu-miR-324-3p
- mmu-miR-30e-5p
- mmu-miR-124-3p
- mmu-miR-136-5p
- mmu-miR-541-5p
